Set: nhs
Species: Homo sapiens
Database: Harmonizome dataset GeneRIF Biological Term Annotations
Description: Nance-Horan syndrome (congenital cataracts and dental anomalies). This gene encodes a protein containing four conserved nuclear localization signals. The encoded protein functions in eye, tooth, craniofacial and brain development, and it can regulate actin remodeling and cell morphology. Mutations in this gene have been shown to cause Nance-Horan syndrome, and also X-linked cataract-40. Alternatively spliced transcript variants encoding different isoforms have been described for this gene. [provided by RefSeq, May 2014] (NCBI Entrez Gene Database, 4810)
Set type: biological term
Association: gene-biological term associations from literature-supported statements describing functions of genes
Measurement: association by literature curation

Genes (5):
ACTA1 BRAF IGF2BP2 NHS PADI4
